# sucrose:proton symporter activity

Organism: Gallus gallus
Source: Gene Ontology annotations
Aspect: molecular function
Evidence codes: IBA biological aspect of ancestor; IEA electronic annotation

Enables the transfer of a solute or solutes from one side of a membrane to the other according to the reaction: sucrose(out) + H+(out) = sucrose(in) + H+(in).

Genes annotated directly (4):
- SLC45A1 (solute carrier family 45, member 1): enables, IBA
- SLC45A2 (solute carrier family 45 member 2): enables, IBA; IEA
- SLC45A3 (solute carrier family 45 member 3): enables, IBA; IEA
- SLC45A4 (solute carrier family 45 member 4): enables, IBA; IEA

Identifier: GO:0008506
Synonyms: sucrose:hydrogen symporter activity
Parent terms: is a carbohydrate:proton symporter activity; is a sucrose:monoatomic cation symporter activity
